Phenotype: abolished histone H3-K9 dimethylation at centromere inner repeat during vegetative growth
Species: Schizosaccharomyces pombe
Database: PomBase single-locus phenotype annotations
Description: A cellular process phenotype observed in the vegetative growth phase of the life cycle in which dimethylation of lysine at position 9 of histone H3 in centromere inner repeat regions does not occur.
Identifier: FYPO:0005554
Synonyms: abolished histone H3 K9 dimethylation at centromere inner repeat during vegetative growth; abolished histone H3-K9 dimethylation at centromere imr during vegetative growth; abolished histone H3-K9 dimethylation at centromere inner repeat region during vegetative growth; abolished histone H3K9me2 at centromere inner repeat during vegetative growth; abolished histone lysine H3 K9 dimethylation at centromere inner repeat during vegetative growth; histone H3-K9 dimethylation abolished at centromere inner repeat during vegetative growth
Parent terms: is a abolished histone H3-K9 dimethylation at centromere during vegetative growth

Genes whose perturbation gives this phenotype (3):
- ago1 (argonaute): ago1delta (deletion, Chromatin immunoprecipitation experiment) PMID:30652128
- clr4 (histone lysine H3-K9 methyltransferase (Suv39) Clr4): clr4-set (amino_acid_mutation, Not assayed or wild type, Chromatin immunoprecipitation experiment) PMID:30652128; clr4delta (deletion, Chromatin immunoprecipitation experiment) PMID:27334362; clr4delta (deletion, Chromatin immunoprecipitation experiment) PMID:30652128
- dcr1 (dicer): dcr1delta (deletion, Chromatin immunoprecipitation experiment) PMID:27334362
